# skp2

Organism: Homo sapiens
Source: Harmonizome dataset GeneRIF Biological Term Annotations
Set type: biological term
Association: gene-biological term associations from literature-supported statements describing functions of genes
Measurement: association by literature curation

S-phase kinase-associated protein 2, E3 ubiquitin protein ligase. This gene encodes a member of the F-box protein family which is characterized by an approximately 40 amino acid motif, the F-box. The F-box proteins constitute one of the four subunits of ubiquitin protein ligase complex called SCFs (SKP1-cullin-F-box), which function in phosphorylation-dependent ubiquitination. The F-box proteins are divided into 3 classes: Fbws containing WD-40 domains, Fbls containing leucine-rich repeats, and Fbxs containing either different protein-protein interaction modules or no recognizable motifs. The protein encoded by this gene belongs to the Fbls class; in addition to an F-box, this protein contains 10 tandem leucine-rich repeats. This protein is an essential element of the cyclin A-CDK2 S-phase kinase. It specifically recognizes phosphorylated cyclin-dependent kinase inhibitor 1B (CDKN1B, also referred to as p27 or KIP1) predominantly in S phase and interacts with S-phase kinase-associated protein 1 (SKP1 or p19). In addition, this gene is established as a protooncogene causally involved in the pathogenesis of lymphomas. Alternative splicing of this gene generates three transcript variants encoding different isoforms. [provided by RefSeq, Jul 2011] (NCBI Entrez Gene Database, 6502)

Genes (79):
- ABL1 (ABL proto-oncogene 1, non-receptor tyrosine kinase)
- AKT1 (AKT serine/threonine kinase 1)
- ANAPC1 (anaphase promoting complex subunit 1)
- AR (androgen receptor)
- ATM (ATM serine/threonine kinase)
- BCL2 (BCL2 apoptosis regulator)
- BCR (BCR activator of RhoGEF and GTPase)
- BRCA2 (BRCA2 DNA repair associated)
- CAND1 (cullin associated and neddylation dissociated 1)
- CCND3 (cyclin D3)
- CCNE1 (cyclin E1)
- CDK2 (cyclin dependent kinase 2)
- CDK9 (cyclin dependent kinase 9)
- CDKN1A (cyclin dependent kinase inhibitor 1A)
- CDKN1B (cyclin dependent kinase inhibitor 1B)
- CDKN2A (cyclin dependent kinase inhibitor 2A)
- CDT1 (chromatin licensing and DNA replication factor 1)
- CHUK (component of inhibitor of nuclear factor kappa B kinase complex)
- CKS1B (CDC28 protein kinase regulatory subunit 1B)
- CKS1BP7 (CDC28 protein kinase regulatory subunit 1B pseudogene 7)
- COPS5 (COP9 signalosome subunit 5)
- CTTN (cortactin)
- CUL1 (cullin 1)
- CUL3 (cullin 3)
- CUL4A (cullin 4A)
- DDB1 (damage specific DNA binding protein 1)
- DUSP1 (dual specificity phosphatase 1)
- E2F1 (E2F transcription factor 1)
- EP300 (EP300 lysine acetyltransferase)
- ERBB2 (erb-b2 receptor tyrosine kinase 2)
- FBXO31 (F-box protein 31)
- FBXO5 (F-box protein 5)
- FOXM1 (forkhead box M1)
- FOXO1 (forkhead box O1)
- FOXO3 (forkhead box O3)
- FOXP3 (forkhead box P3)
- FZR1 (fizzy and cell division cycle 20 related 1)
- GSK3B (glycogen synthase kinase 3 beta)
- HDAC3 (histone deacetylase 3)
- IKBKB (inhibitor of nuclear factor kappa B kinase subunit beta)
- IL16 (interleukin 16)
- IL2 (interleukin 2)
- ING4 (inhibitor of growth family member 4)
- KAT8 (lysine acetyltransferase 8)
- KIF14 (kinesin family member 14)
- LAMTOR5 (late endosomal/lysosomal adaptor, MAPK and MTOR activator 5)
- MDM2 (MDM2 proto-oncogene)
- MMP2 (matrix metallopeptidase 2)
- MMP9 (matrix metallopeptidase 9)
- MYC (MYC proto-oncogene, bHLH transcription factor)
- MYCN (MYCN proto-oncogene, bHLH transcription factor)
- NOTCH1 (notch receptor 1)
- NOTCH3 (notch receptor 3)
- PHB2 (prohibitin 2)
- PIM1 (Pim-1 proto-oncogene, serine/threonine kinase)
- PPARG (peroxisome proliferator activated receptor gamma)
- PRKCI (protein kinase C iota)
- PTEN (phosphatase and tensin homolog)
- PTGS2 (prostaglandin-endoperoxide synthase 2)
- PTK2 (protein tyrosine kinase 2)
- RAG2 (recombination activating 2)
- RB1 (RB transcriptional corepressor 1)
- RBL1 (RB transcriptional corepressor like 1)
- RECK (reversion inducing cysteine rich protein with kazal motifs)
- RELB (RELB proto-oncogene, NF-kB subunit)
- RHOA (ras homolog family member A)
- RND3 (Rho family GTPase 3)
- SAMHD1 (SAM and HD domain containing deoxynucleoside triphosphate triphosphohydrolase 1)
- SKP1 (S-phase kinase associated protein 1)
- SKP2 (S-phase kinase associated protein 2)
- SMAD7 (SMAD family member 7)
- SP1 (Sp1 transcription factor)
- STAT3 (signal transducer and activator of transcription 3)
- TGFB1 (transforming growth factor beta 1)
- TIMP1 (TIMP metallopeptidase inhibitor 1)
- TP53 (tumor protein p53)
- TSC2 (TSC complex subunit 2)
- VHL (von Hippel-Lindau tumor suppressor)
- WIF1 (Wnt inhibitory factor 1)
